nephronophthisis 1
Homo sapiens, Alliance of Genome Resources disease annotations

A nephronophthisis that has material basis in homozygous or compound heterozygous mutation in or deletion of the NPHP1 gene on chromosome 2q13.

Identifier: DOID:0111112
Synonyms: juvenile nephronophthisis; juvenile nephronophthisis 1; Nephronophthisis, Familial Juvenile; NPH1; NPHP1; type 1 nephronophthisis
Parent terms: is a nephronophthisis
Evidence codes: IAGP association of genotype and phenotype; IEA electronic annotation

Associated genes (1):
- NPHP1 (nephrocystin 1): implicated via orthology, IEA based on Nphp1 (Mmu) | implicated, IAGP PMID:22982934; IAGP PMID:21258817; IAGP PMID:16762963; 2 more
